# neuronal dense core vesicle lumen

Organism: Bos taurus
Source: Gene Ontology annotations
Aspect: cellular component
Evidence codes: IBA biological aspect of ancestor; IEA electronic annotation

The volume enclosed by a neuronal dense core vesicle membrane.

Genes annotated directly (4):
- IGF1 (insulin like growth factor 1): is active in, IEA
- PDYN (prodynorphin): is active in, IBA
- PENK (proenkephalin): is active in, IBA
- VPS13A (vacuolar protein sorting 13 homolog A): located in, IEA

Identifier: GO:0099013
Parent terms: is a dense core granule lumen; part of neuronal dense core vesicle
